GO term: cell adhesion involved in single-species biofilm formation
Species: Nakaseomyces glabratus CBS 138
Database: Gene Ontology annotations
Description: The attachment of a cell to a solid substrate, via cell adhesion molecules, during the formation of a biofilm composed of microorganisms of the same species.
Identifier: GO:0043709
Parent terms: is a cell adhesion involved in biofilm formation; part of single-species submerged biofilm formation
Aspect: biological process
Evidence codes: IMP mutant phenotype

Genes annotated directly (1):
- EPA3 (EPA3): acts upstream of or within, IMP PMID:30348666
